# infantile myofibromatosis 1

Organism: Xenopus tropicalis
Source: Alliance of Genome Resources disease annotations
Evidence codes: IEA electronic annotation

An infantile myofibromatosis that has material basis in heterozygous mutation in the PDGFRB gene on chromosome 5q32.

Associated genes (1):
- pdgfrb (platelet-derived growth factor receptor, beta polypeptide): implicated via orthology, IEA based on PDGFRB (Hsa)

Identifier: DOID:0070666
Synonyms: IMF1
Parent terms: is a autosomal dominant disease; is a infantile myofibromatosis
